Disease: pulmonary embolism
Species: Xenopus tropicalis
Database: Alliance of Genome Resources disease annotations
Description: An artery disease characterized by a blockage of the main artery of the lung or one of its branches by a substance that has travelled from elsewhere in the body, e.g. a blood clot.
Identifier: DOID:9477
Synonyms: pulmonary artery embolism; pulmonary embolisms; pulmonary embolus; pulmonary thromboembolism; pulmonary thromboembolisms
Parent terms: is a pulmonary artery disease; is a Embolism
Child terms with annotated genes: Schimke immuno-osseous dysplasia (1)
Evidence codes: IEA electronic annotation

Associated genes (20):
- fgg (fibrinogen gamma chain): marker via orthology, IEA based on Fgg (Rno)
- fga (fibrinogen alpha chain): marker via orthology, IEA based on Fga (Rno)
- ccn2 (cellular communication network factor 2): marker via orthology, IEA based on Ccn2 (Rno)
- f5 (coagulation factor V (proaccelerin, labile factor)): implicated via orthology, IEA based on F5 (Hsa)
- gc (group-specific component (vitamin D binding protein)): marker via orthology, IEA based on Gc (Rno)
- f3 (coagulation factor III (thromboplastin, tissue factor)): marker via orthology, IEA based on F3 (Rno)
- LOC100495918 (C-type natriuretic peptide 1): marker via orthology, IEA based on NPPB (Hsa)
- proc (protein C, inactivator of coagulation factors Va and VIIIa): marker via orthology, IEA based on PROC (Hsa)
- fto (FTO alpha-ketoglutarate dependent dioxygenase): implicated via orthology, IEA based on FTO (Hsa)
- tbxas1 (thromboxane A synthase 1): implicated via orthology, IEA based on Tbxas1 (Rno)
- dab2ip (DAB2 interacting protein): implicated via orthology, IEA based on DAB2IP (Hsa)
- mmp2 (matrix metallopeptidase 2): implicated via orthology, IEA based on Mmp2 (Rno)
- bhmt (betaine--homocysteine S-methyltransferase): implicated via orthology, IEA based on BHMT (Hsa)
- edn1 (endothelin 1): marker via orthology, IEA based on Edn1 (Rno)
- vcam1 (vascular cell adhesion molecule 1): marker via orthology, IEA based on Vcam1 (Rno)
- f2 (coagulation factor II, thrombin): implicated via orthology, IEA based on F2 (Hsa)
- f13a1 (coagulation factor XIII, A1 polypeptide): implicated via orthology, IEA based on F13A1 (Hsa)
- fgb (fibrinogen beta chain): marker via orthology, IEA based on Fgb (Rno)
- nos3 (nitric oxide synthase 3): marker via orthology, IEA based on Nos3 (Rno)
- mmp9.2 (matrix metallopeptidase 9 gene 2): implicated via orthology, IEA based on Mmp9 (Rno)

Further genes annotated to more specific terms (1):
smarcal1
